CEFOXITIN SODIUM
Homo sapiens, Harmonizome dataset DGIdb Drug Targets 2026

Link: https://dgidb.org/results?searchType=drug&searchTerms=CEFOXITIN SODIUM
Set type: drug
Association: protein-drug associations by data aggregation and curation
Measurement: association by data aggregation

Genes (8):
ABCC3, ABCC4, ABCC2, GLS, POLB, KDM4E, BAZ2B, KDM4A
